# Simpson-Golabi-Behmel syndrome type 2

Organism: Xenopus tropicalis
Source: Alliance of Genome Resources disease annotations
Evidence codes: IEA electronic annotation

A syndrome that has material basis in mutation in the OFD1 gene on chromosome Xp22 and is characterized by developmental delay, macrocephaly, and respiratory problems.

Associated genes (1):
- ofd1 (oral-facial-digital syndrome 1): implicated via orthology, IEA based on OFD1 (Hsa)

Identifier: DOID:0080342
Synonyms: SGBS2
Parent terms: is a X-linked recessive disease; is a syndrome; is a Multiple Abnormalities
